Adipocytes
Homo sapiens, Enrichr library PanglaoDB Augmented 2021

Set type: marker genes of a cell type
Resource: https://panglaodb.se/

Genes (210):
ABCA8, ACADSB, ACOX2, ACSL1, ACTA2, ACVR1C, ACVRL1, ADAM12, ADAM33, ADAMTS2, ADAMTS5, ADGRF5, ADGRL4, ADH1A, ADH1B, ADIPOQ, ADM2, ADRB1, ADRB2, ADRB3, AGT, AGTR1, ANGPTL2, AOC3, AOX1,
APOC1, APOL6, APPL2, AQP1, AQP5, AR, ARNT, ASPN, AZGP1, BCAT2, BGN, C1QTNF1, C1QTNF5, C1R, C1S, C3, C6, CAVIN1, CCL11, CCL14, CCL21, CDO1, CFD, CFH, CIDEA,
CIDEC, CITED1, CLEC14A, CLEC3B, COL14A1, COL15A1, COL1A1, COL1A2, COL3A1, COL5A3, COL6A1, COL6A2, COL6A3, COPZ2, COX7A1, CPPED1, CPT1B, CPXM1, CREB3L1, CRNDE, CRYAB, CXCL12, CYGB, CYP11B2, CYP1B1,
CYP27A1, CYTH3, DAB2, DCN, DEPTOR, DPT, EBF2, ECM2, EGFR, ELOVL3, EPAS1, EPSTI1, ESM1, F10, FABP4, FAM114A1, FAP, FBLN5, FFAR2, FGF7, FIBIN, FMO1, FMO2, FMOD, FNDC1,
FST, FZD4, GDF10, GPX3, GSN, GULP1, H6PD, HOXC9, HSD11B1, HSPB2, HSPB2-C11orf52, HSPB6, HSPB7, HTRA1, HTRA3, IGFBP7, IL1R1, ISLR, LAMA2, LBP, LEP, LGALS12, LHX8, LMOD1, LOX,
LPIN1, LRP1, LTBP2, LUM, MAOB, MC2R, MEDAG, MEST, METRN, METRNL, MFAP4, MMP2, MNDA, MPZL1, MRGPRF, MT2A, MXRA5, MYL9, MYO1C, NMB, NNMT, NQO1, NR1H3, OLFML1, OLFML2B,
OLFML3, P2RX5, PCK1, PDE3B, PDGFRA, PDGFRB, PIKFYVE, PLA2G2A, PLAC9, PLIN1, PLPP3, PLSCR4, PNPLA2, PODN, POSTN, PPARG, PPARGC1A, PRDM16, PTGES, PXDC1, PXMP2, RARRES2, RETN, RNASE4, ROBO4,
RSPO3, SEC16B, SERPINF1, SERPING1, SLC1A5, SLC2A4, SLC36A2, SOCS1, SOD3, SRPX2, STAT6, STEAP4, SULT1A1, SVEP1, SYAP1, TAGLN, TBX1, TCF21, TFE3, THBS2, TIMP1, TIMP3, TLR2, TLR4, TMEM26,
TNFRSF9, TNS1, TNS2, TRARG1, TRIP10, TSPO, UCP1, XDH, ZBTB16, ZNF423
